PMC4342515 F2
Homo sapiens, Enrichr library PFOCR Pathways 2023

Study: PMC4342515
Set type: genes read from a pathway figure of a published paper
Resource: https://pfocr.wikipathways.org/

Genes (9):
- DNMT3A (DNA methyltransferase 3 alpha)
- MXD1 (MAX dimerization protein 1)
- PIAS3 (protein inhibitor of activated STAT 3)
- IGF2BP1 (insulin like growth factor 2 mRNA binding protein 1)
- CDK2 (cyclin dependent kinase 2)
- CDK6 (cyclin dependent kinase 6)
- DNMT3B (DNA methyltransferase 3 beta)
- MTOR (mechanistic target of rapamycin kinase)
- CDK4 (cyclin dependent kinase 4)
